GO term: L-glutamate catabolic process
Species: Caenorhabditis elegans
Database: Gene Ontology annotations
Description: The chemical reactions and pathways resulting in the breakdown of L-glutamate.
Identifier: GO:0006538
Synonyms: glutamate breakdown; glutamate catabolism; glutamate degradation; glutamic acid catabolic process; glutamic acid catabolism
Parent terms: is a glutamate metabolic process; is a amino acid catabolic process; is a dicarboxylic acid catabolic process; is a proteinogenic amino acid catabolic process
Aspect: biological process
Evidence codes: IBA biological aspect of ancestor

Genes annotated directly (1):
- gdh-1 (Glutamate dehydrogenase): involved in, IBA
